Organism: Saccharomyces cerevisiae S288C
Source: Saccharomyces Genome Database phenotype annotations (part 2 of 4)

Genes whose perturbation gives this phenotype, continued:
- HCM1 (Hcm1p): overexpression, classical genetics PMID:24835838
- HDA1: null, classical genetics, long-lived mutant validated using both a microfluidic chip-based lifespan measurement with automatic PMID:33790287; null, systematic mutation set, long-lived mutants, one standard deviation above the mean, were identified using an HTP sequencing-b PMID:33790287
- HDA2 (Hda2p): null, classical genetics, long-lived mutant validated using both a microfluidic chip-based lifespan measurement with automatic PMID:33790287; null, systematic mutation set, long-lived mutants, one standard deviation above the mean, were identified using an HTP sequencing-b PMID:33790287
- HDA3: null, classical genetics, long-lived mutant validated using both a microfluidic chip-based lifespan measurement with automatic PMID:33790287
- HEL2: null, systematic mutation set, long-lived mutants, one standard deviation above the mean, were identified using an HTP sequencing-b PMID:33790287
- HFA1: null, systematic mutation set, long-lived mutants, one standard deviation above the mean, were identified using an HTP sequencing-b PMID:33790287
- HIR1: null, classical genetics, increased 25-35% PMID:20832724; null, systematic mutation set, long-lived mutants, one standard deviation above the mean, were identified using an HTP sequencing-b PMID:33790287
- HIR2: null, classical genetics, increased 25-35% PMID:20832724
- HIR3: null, classical genetics, increased 25-35% PMID:20832724
- HMT1: null, classical genetics PMID:26456335; null, systematic mutation set, long-lived mutants, one standard deviation above the mean, were identified using an HTP sequencing-b PMID:33790287
- HO: null, systematic mutation set, long-lived mutants, one standard deviation above the mean, were identified using an HTP sequencing-b PMID:33790287
- HOR7: null, classical genetics PMID:26456335; null, large-scale survey, increase in average replicative lifespan (RLS); assayed by single-cell measurement of RLS using a hi PMID:38012152
- HOS2: null, systematic mutation set, long-lived mutants, one standard deviation above the mean, were identified using an HTP sequencing-b PMID:33790287
- HPC2: null, classical genetics, increased 25-35% PMID:20832724
- HRD1: null, classical genetics PMID:24391512
- HRK1: null, systematic mutation set, long-lived mutants, one standard deviation above the mean, were identified using an HTP sequencing-b PMID:33790287
- HRQ1: null, systematic mutation set, long-lived mutants, one standard deviation above the mean, were identified using an HTP sequencing-b PMID:33790287
- HSE1: null, large-scale survey PMID:18340043; null, competitive growth PMID:21191185; null, classical genetics PMID:26456335; 2 more
- HSP12: null, classical genetics, significant delay in replication aging with the average number of doublings and the maximum replicat PMID:39907841
- HSP26: overexpression, classical genetics, significantly longer replicative lifespan PMID:34661239; null, classical genetics, significant increase in RLS in the null mutant relative to wt, predicted to be a negative master reg PMID:42033077
- HTB2: null, systematic mutation set, long-lived mutants, one standard deviation above the mean, were identified using an HTP sequencing-b PMID:33790287
- HUA1: null, classical genetics PMID:26456335
- HXK2: null, classical genetics PMID:11000115; null, classical genetics PMID:15328540; null, classical genetics PMID:21902802; 5 more
- HXT2: null, systematic mutation set, long-lived mutants, one standard deviation above the mean, were identified using an HTP sequencing-b PMID:33790287
- HXT4: null, systematic mutation set, long-lived mutants, one standard deviation above the mean, were identified using an HTP sequencing-b PMID:33790287
- IAT4: null, systematic mutation set, long-lived mutants, one standard deviation above the mean, were identified using an HTP sequencing-b PMID:33790287
- ICS3: null, systematic mutation set, long-lived mutants, one standard deviation above the mean, were identified using an HTP sequencing-b PMID:33790287
- IDH1: null, large-scale survey PMID:18340043; null, competitive growth PMID:21191185; null, classical genetics PMID:21902802; 2 more
- IDH2: null, classical genetics PMID:16293764; null, large-scale survey PMID:16293764; null, large-scale survey PMID:18340043; 5 more
- IDP1: null, classical genetics PMID:26456335
- IDP3: null, large-scale survey PMID:19030232
- IES4: null, systematic mutation set, long-lived mutants, one standard deviation above the mean, were identified using an HTP sequencing-b PMID:33790287
- IFH1: reduction of function, classical genetics PMID:24035395
- IMG1: null, classical genetics PMID:26456335; null, large-scale survey, increase in average replicative lifespan (RLS); assayed by single-cell measurement of RLS using a hi PMID:38012152
- IMG2: null, classical genetics PMID:26456335; null, large-scale survey, increase in average replicative lifespan (RLS); assayed by single-cell measurement of RLS using a hi PMID:38012152
- IMO32: null, large-scale survey, one of the top 30 long-lived strains lacking a single nuclear-encoded mitochondrial gene; mean RLS o PMID:37086368
- IMT4: overexpression, classical genetics PMID:30117416
- INM1: null, large-scale survey PMID:16293764
- INP51: null, large-scale survey PMID:18340043; null, large-scale survey PMID:19030232; null, competitive growth PMID:21191185; 4 more
- INP53: null, large-scale survey PMID:16293764; null, large-scale survey PMID:18340043; null, competitive growth PMID:21191185; 1 more
- IPK1: null, large-scale survey PMID:16293764; null, large-scale survey, increase in average replicative lifespan (RLS); assayed by single-cell measurement of RLS using a hi PMID:38012152
- IRC10: null, classical genetics, long-lived mutant assayed using a microfluidic chip-based lifespan measurement with automatic imagin PMID:33790287; null, systematic mutation set, long-lived mutants, one standard deviation above the mean, were identified using an HTP sequencing-b PMID:33790287
- IRC14: null, classical genetics PMID:26456335; null, systematic mutation set, long-lived mutants, one standard deviation above the mean, were identified using an HTP sequencing-b PMID:33790287
- IRC21 (Irc21p): null, classical genetics PMID:26456335; null, systematic mutation set, long-lived mutants, one standard deviation above the mean, were identified using an HTP sequencing-b PMID:33790287; null, large-scale survey, increase in average replicative lifespan (RLS); assayed by single-cell measurement of RLS using a hi PMID:38012152
- ISU1: null, large-scale survey, one of the top 30 long-lived strains lacking a single nuclear-encoded mitochondrial gene; mean RLS o PMID:37086368
- ISW2 (DNA translocase): null, classical genetics PMID:26456335; null, large-scale survey, increase in average replicative lifespan (RLS); assayed by single-cell measurement of RLS using a hi PMID:38012152
- ITR1: null, classical genetics PMID:26456335; null, large-scale survey, increase in average replicative lifespan (RLS); assayed by single-cell measurement of RLS using a hi PMID:38012152
- IZH2: null, systematic mutation set, long-lived mutants, one standard deviation above the mean, were identified using an HTP sequencing-b PMID:33790287
- JSN1: null, systematic mutation set, long-lived mutants, one standard deviation above the mean, were identified using an HTP sequencing-b PMID:33790287
- KAP120: null, classical genetics PMID:26456335
- KIN2: null, systematic mutation set, long-lived mutants, one standard deviation above the mean, were identified using an HTP sequencing-b PMID:33790287
- KIN4: null, systematic mutation set, long-lived mutants, one standard deviation above the mean, were identified using an HTP sequencing-b PMID:33790287
- KIP2 (Kip2p): null, classical genetics PMID:26456335
- KXD1: null, classical genetics PMID:26456335
- LAG1: null, classical genetics, 47% increase in mean life span PMID:8195187
- LAG2: overexpression, classical genetics PMID:8760941
- LAT1: overexpression, classical genetics, replicative lifespan is increased by 30% PMID:17200108
- LHS1: null, heterozygous diploid PMID:27346163
- LIN1: null, large-scale survey PMID:16293764; null, classical genetics PMID:26456335
- LIP2: null, large-scale survey, one of the top 30 long-lived strains lacking a single nuclear-encoded mitochondrial gene; mean RLS o PMID:37086368
- LOC1: null, classical genetics PMID:18423200; null, large-scale survey PMID:19030232; null, large-scale survey, increase in average replicative lifespan (RLS); assayed by single-cell measurement of RLS using a hi PMID:38012152
- LOS1: null, classical genetics PMID:26456335; null, classical genetics, ~20% increase in RLS PMID:27932586; null, systematic mutation set, long-lived mutants, one standard deviation above the mean, were identified using an HTP sequencing-b PMID:33790287; 1 more
- LPD1: null, classical genetics PMID:26456335
- LRG1: null, systematic mutation set, long-lived mutants, one standard deviation above the mean, were identified using an HTP sequencing-b PMID:33790287
- LSB1: null, classical genetics PMID:26456335
- LSC1: null, systematic mutation set, long-lived mutants, one standard deviation above the mean, were identified using an HTP sequencing-b PMID:33790287
- LTE1: null, systematic mutation set, long-lived mutants, one standard deviation above the mean, were identified using an HTP sequencing-b PMID:33790287
- LTV1: null, classical genetics PMID:26456335
- LYP1: null, classical genetics PMID:26456335; null, large-scale survey, increase in average replicative lifespan (RLS); assayed by single-cell measurement of RLS using a hi PMID:38012152
- LYS12: null, large-scale survey PMID:16293764
- LYS9: null, large-scale survey PMID:16293764
- MAD3: null, classical genetics PMID:26456335
- MAP2: null, classical genetics PMID:26456335; null, large-scale survey, increase in average replicative lifespan (RLS); assayed by single-cell measurement of RLS using a hi PMID:38012152
- MCA1 (Ca(2+)-dependent cysteine protease MCA1): overexpression, classical genetics PMID:24855027
- MCM3: null, heterozygous diploid, significantly prolonged replicative lifespan relative to wt PMID:37907194
- MCM4 (MCM DNA helicase complex subunit MCM4): null, heterozygous diploid, significantly prolonged replicative lifespan relative to wt PMID:37907194
- MCM5: null, heterozygous diploid, significantly prolonged replicative lifespan relative to wt PMID:37907194
- MCM6: null, heterozygous diploid, significantly prolonged replicative lifespan relative to wt PMID:37907194
- MCM7: null, heterozygous diploid, significantly prolonged replicative lifespan relative to wt PMID:37907194
- MDH1: overexpression, classical genetics, glucose carbon source (2%), replicative lifespan is 25% increased PMID:18381895
- MED2: overexpression, classical genetics, RLS is 12.5% longer relative to wt PMID:33045248
- MEF1: null, classical genetics, caloric restriction by glucose reduction (0.05%), dietary restriction-induced lifespan extension is increased relative to wt PMID:23837470; null, large-scale survey, one of the top 30 long-lived strains lacking a single nuclear-encoded mitochondrial gene; mean RLS o PMID:37086368
- MEF2: null, classical genetics PMID:26456335; null, large-scale survey, one of the top 30 long-lived strains lacking a single nuclear-encoded mitochondrial gene; mean RLS o PMID:37086368; null, large-scale survey, increase in average replicative lifespan (RLS); assayed by single-cell measurement of RLS using a hi PMID:38012152
- MEP2 (ammonium permease MEP2): null, classical genetics PMID:26456335
- MET14: null, systematic mutation set, long-lived mutants, one standard deviation above the mean, were identified using an HTP sequencing-b PMID:33790287
- MET3: null, classical genetics PMID:26456335; null, large-scale survey, one of the top 30 long-lived strains lacking a single nuclear-encoded mitochondrial gene; mean RLS o PMID:37086368; null, large-scale survey, increase in average replicative lifespan (RLS); assayed by single-cell measurement of RLS using a hi PMID:38012152
- MET6: null, systematic mutation set, long-lived mutants, one standard deviation above the mean, were identified using an HTP sequencing-b PMID:33790287
- MFA1: null, classical genetics, long-lived mutant assayed using a microfluidic chip-based lifespan measurement with automatic imagin PMID:33790287
- MGM1: null, classical genetics, caloric restriction by glucose reduction (0.05%), dietary restriction-induced lifespan extension is increased relative to wt PMID:23837470
- MHO1: null, systematic mutation set, long-lived mutants, one standard deviation above the mean, were identified using an HTP sequencing-b PMID:33790287
- MIG1: null, classical genetics PMID:26456335
- MIG2: null, classical genetics PMID:15514051
- MIR1: null, systematic mutation set, long-lived mutants, one standard deviation above the mean, were identified using an HTP sequencing-b PMID:33790287
- MIX23 (Mix23p): null, large-scale survey, one of the top 30 long-lived strains lacking a single nuclear-encoded mitochondrial gene; mean RLS o PMID:37086368
- MIY2: null, systematic mutation set, long-lived mutants, one standard deviation above the mean, were identified using an HTP sequencing-b PMID:33790287
- MIY3: null, systematic mutation set, long-lived mutants, one standard deviation above the mean, were identified using an HTP sequencing-b PMID:33790287
- MKC7: null, systematic mutation set, long-lived mutants, one standard deviation above the mean, were identified using an HTP sequencing-b PMID:33790287
- MKK1: null, systematic mutation set, long-lived mutants, one standard deviation above the mean, were identified using an HTP sequencing-b PMID:33790287
- MLH3: null, systematic mutation set, long-lived mutants, one standard deviation above the mean, were identified using an HTP sequencing-b PMID:33790287
- MLO50: null, systematic mutation set, long-lived mutants, one standard deviation above the mean, were identified using an HTP sequencing-b PMID:33790287
- MLP2: null, systematic mutation set, long-lived mutants, one standard deviation above the mean, were identified using an HTP sequencing-b PMID:33790287
- MNE1: null, systematic mutation set, long-lived mutants, one standard deviation above the mean, were identified using an HTP sequencing-b PMID:33790287
- MNN1: null, classical genetics PMID:26456335
- MNN2: null, classical genetics PMID:26456335
- MPC2: null, large-scale survey, one of the top 30 long-lived strains lacking a single nuclear-encoded mitochondrial gene; mean RLS o PMID:37086368
- MPC3: null, classical genetics PMID:26456335
- MPD1: null, classical genetics PMID:24391512; null, classical genetics PMID:26456335; null, large-scale survey, increase in average replicative lifespan (RLS); assayed by single-cell measurement of RLS using a hi PMID:38012152
- MPT5: unspecified, classical genetics PMID:7859289
- MRE11: null, classical genetics, caloric restriction by glucose reduction (0.05%), dietary restriction-induced lifespan extension is increased relative to wt PMID:23837470; null, classical genetics, significantly shortened RLS compared to wt PMID:39587368
- MRPL16: null, systematic mutation set, long-lived mutants, one standard deviation above the mean, were identified using an HTP sequencing-b PMID:33790287
- MRPL22: null, systematic mutation set, long-lived mutants, one standard deviation above the mean, were identified using an HTP sequencing-b PMID:33790287
- MRPL25: null, classical genetics, 60% increase in median lifespan; 71% increase in maximum lifespan PMID:20157544
- MRPL33: null, classical genetics PMID:26456335
- MRPL4: null, classical genetics, caloric restriction by glucose reduction (0.05%), dietary restriction-induced lifespan extension is increased relative to wt PMID:23837470
- MRPL40: null, classical genetics PMID:26456335
- MRPL49: null, classical genetics PMID:26456335; null, large-scale survey, increase in average replicative lifespan (RLS); assayed by single-cell measurement of RLS using a hi PMID:38012152
- MRT4: null, classical genetics PMID:26456335; null, large-scale survey, increase in average replicative lifespan (RLS); assayed by single-cell measurement of RLS using a hi PMID:38012152
- MRX10 (Mrx10p): null, large-scale survey, one of the top 30 long-lived strains lacking a single nuclear-encoded mitochondrial gene; mean RLS o PMID:37086368
- MRX14: null, classical genetics PMID:26456335; null, large-scale survey, increase in average replicative lifespan (RLS); assayed by single-cell measurement of RLS using a hi PMID:38012152
- MSB3: null, classical genetics, significant increase in RLS in the null mutant relative to wt, predicted to be a negative master reg PMID:42033077
- MSK1: null, classical genetics PMID:26456335
- MSN5: null, classical genetics, ~20% increase in RLS PMID:27932586
- MSP1: null, systematic mutation set, long-lived mutants, one standard deviation above the mean, were identified using an HTP sequencing-b PMID:33790287
- MSW1: null, large-scale survey PMID:19030232; null, competitive growth PMID:21191185; null, classical genetics PMID:21902802; 1 more
- MTC2: null, classical genetics PMID:26456335; null, large-scale survey, increase in average replicative lifespan (RLS); assayed by single-cell measurement of RLS using a hi PMID:38012152
- MTC4: null, classical genetics PMID:16293764; null, large-scale survey PMID:16293764; null, competitive growth PMID:21191185; 2 more
- MTO1: null, systematic mutation set, long-lived mutants, one standard deviation above the mean, were identified using an HTP sequencing-b PMID:33790287
- MTR10: overexpression, classical genetics PMID:26456335
- MUB1 (MYND-type zinc finger protein MUB1): null, classical genetics PMID:21931558; null, classical genetics PMID:26456335
- MVP1: null, systematic mutation set, long-lived mutants, one standard deviation above the mean, were identified using an HTP sequencing-b PMID:33790287
- MXR1: overexpression, classical genetics, 25% increase in replicative lifespan PMID:15141092
- MXR2: overexpression, classical genetics, caloric restriction via growth in reduced glucose concentration; 0.5% PMID:15141092
- MYO5: null, systematic mutation set, long-lived mutants, one standard deviation above the mean, were identified using an HTP sequencing-b PMID:33790287
- NBA1: null, systematic mutation set, long-lived mutants, one standard deviation above the mean, were identified using an HTP sequencing-b PMID:33790287
- NCR1: null, classical genetics, caloric restriction by glucose reduction (0.05%), dietary restriction-induced lifespan extension is increased relative to wt PMID:23837470
- NCS2: null, classical genetics PMID:26456335
- NGG1: null, heterozygous diploid, significantly extended replicative lifespan PMID:32157780
- NHX1: null, classical genetics, caloric restriction by glucose reduction (0.05%), dietary restriction-induced lifespan extension is increased relative to wt PMID:23837470; null, systematic mutation set, long-lived mutants, one standard deviation above the mean, were identified using an HTP sequencing-b PMID:33790287
- NIS1: null, systematic mutation set, long-lived mutants, one standard deviation above the mean, were identified using an HTP sequencing-b PMID:33790287
- NIT3: null, classical genetics, significant increase in RLS in the null mutant relative to wt, predicted to be a negative master reg PMID:42033077
- NMD4: null, large-scale survey PMID:16293764
- NNT1: overexpression, classical genetics, replicative lifespan is increased but not further enhanced by caloric restriction PMID:12736687
- NOP12: null, classical genetics PMID:18423200
- NUP100: null, classical genetics, ~20% increase in RLS PMID:25778920
- NUP170: null, classical genetics, caloric restriction by glucose reduction (0.05%), dietary restriction-induced lifespan extension is increased relative to wt PMID:23837470
- NUP60: reduction of function, classical genetics PMID:35373738
- OCA1: null, systematic mutation set, long-lived mutants, one standard deviation above the mean, were identified using an HTP sequencing-b PMID:33790287
- OCA2: null, systematic mutation set, long-lived mutants, one standard deviation above the mean, were identified using an HTP sequencing-b PMID:33790287
- OCA4: null, systematic mutation set, long-lived mutants, one standard deviation above the mean, were identified using an HTP sequencing-b PMID:33790287
- OCA5: null, systematic mutation set, long-lived mutants, one standard deviation above the mean, were identified using an HTP sequencing-b PMID:33790287
- OCA6: null, systematic mutation set, long-lived mutants, one standard deviation above the mean, were identified using an HTP sequencing-b PMID:33790287
- OM45: null, large-scale survey PMID:16293764; null, large-scale survey, increase in average replicative lifespan (RLS); assayed by single-cell measurement of RLS using a hi PMID:38012152
- OPI3: null, classical genetics PMID:26456335
- OPT2: null, classical genetics, replicative lifespan is decreased during dietary restriction (0.5% glucose) PMID:22912585
- OSH3: null, systematic mutation set, long-lived mutants, one standard deviation above the mean, were identified using an HTP sequencing-b PMID:33790287
- OSH6: misexpression, classical genetics PMID:22622083
- OST3 (dolichyl-diphosphooligosaccharide--protein glycotransferase OST3): null, classical genetics PMID:24391512; null, systematic mutation set, long-lived mutants, one standard deviation above the mean, were identified using an HTP sequencing-b PMID:33790287; null, large-scale survey, increase in average replicative lifespan (RLS); assayed by single-cell measurement of RLS using a hi PMID:38012152
- OXR1: null, classical genetics PMID:39817304
- PAF1: null, classical genetics PMID:26456335
- PAN2: null, systematic mutation set, long-lived mutants, one standard deviation above the mean, were identified using an HTP sequencing-b PMID:33790287
- PAU5: null, systematic mutation set, long-lived mutants, one standard deviation above the mean, were identified using an HTP sequencing-b PMID:33790287
- PCK1: overexpression, classical genetics, significantly extended the RLS of the null mutant by approximately 21% PMID:32104690
- PCL1 (Pcl1p): null, classical genetics, long-lived mutant assayed using a microfluidic chip-based lifespan measurement with automatic imagin PMID:33790287; null, systematic mutation set, long-lived mutants, one standard deviation above the mean, were identified using an HTP sequencing-b PMID:33790287
- PDA1: null, classical genetics, caloric restriction by glucose reduction (0.05%), dietary restriction-induced lifespan extension is increased relative to wt PMID:23837470
- PDB1: null, classical genetics, caloric restriction by glucose reduction (0.05%), dietary restriction-induced lifespan extension is increased relative to wt PMID:23837470
- PDR17: null, systematic mutation set, long-lived mutants, one standard deviation above the mean, were identified using an HTP sequencing-b PMID:33790287
- PER33: null, systematic mutation set, long-lived mutants, one standard deviation above the mean, were identified using an HTP sequencing-b PMID:33790287
- PET127 (Pet127p): null, classical genetics PMID:21549315
- PET130: null, classical genetics PMID:26456335; null, large-scale survey, increase in average replicative lifespan (RLS); assayed by single-cell measurement of RLS using a hi PMID:38012152
- PET309: null, classical genetics PMID:21549315
- PEX19: null, classical genetics PMID:26456335; null, large-scale survey, increase in average replicative lifespan (RLS); assayed by single-cell measurement of RLS using a hi PMID:38012152
- PEX27: null, systematic mutation set, long-lived mutants, one standard deviation above the mean, were identified using an HTP sequencing-b PMID:33790287
- PEX31: null, systematic mutation set, long-lived mutants, one standard deviation above the mean, were identified using an HTP sequencing-b PMID:33790287
- PEX7: null, systematic mutation set, long-lived mutants, one standard deviation above the mean, were identified using an HTP sequencing-b PMID:33790287
- PEX9: null, classical genetics PMID:26456335
- PGA3: overexpression, classical genetics PMID:19239415
- PGC1: null, systematic mutation set, long-lived mutants, one standard deviation above the mean, were identified using an HTP sequencing-b PMID:33790287
- PGM2: null, classical genetics PMID:26456335
- PHB1: null, classical genetics, caloric restriction by glucose reduction (0.05%), dietary restriction-induced lifespan extension is increased relative to wt PMID:23837470
- PHB2: null, classical genetics, caloric restriction by glucose reduction (0.05%), dietary restriction-induced lifespan extension is increased relative to wt PMID:23837470
- PHD1: null, large-scale survey PMID:19030232
- PHM7: null, systematic mutation set, long-lived mutants, one standard deviation above the mean, were identified using an HTP sequencing-b PMID:33790287
- PHO2: null, systematic mutation set, long-lived mutants, one standard deviation above the mean, were identified using an HTP sequencing-b PMID:33790287
- PHO87: null, classical genetics PMID:26456335; null, systematic mutation set, long-lived mutants, one standard deviation above the mean, were identified using an HTP sequencing-b PMID:33790287; null, large-scale survey, increase in average replicative lifespan (RLS); assayed by single-cell measurement of RLS using a hi PMID:38012152
- PIB1: null, large-scale survey PMID:16293764; null, classical genetics PMID:26456335; null, large-scale survey, increase in average replicative lifespan (RLS); assayed by single-cell measurement of RLS using a hi PMID:38012152
- PIL1: null, large-scale survey, one of the top 30 long-lived strains lacking a single nuclear-encoded mitochondrial gene; mean RLS o PMID:37086368
- PIP2: null, systematic mutation set, long-lived mutants, one standard deviation above the mean, were identified using an HTP sequencing-b PMID:33790287

Phenotype: replicative lifespan: increased
The number of divisions that a cell undergoes before dying.
Child terms with annotated genes: replicative lifespan: increased (lactate) (1); replicative lifespan: increased (Rotundic acid) (1); replicative lifespan: increased (nicotinamide) (1); replicative lifespan: increased (sodium dodecyl sulfate) (2)
